Gene set: CAL-51
Species: Homo sapiens
Database: Enrichr library DepMap WG CRISPR Screens Sanger CellLines 2019
Set type: genes whose CRISPR knockout reduces the fitness of a cancer cell line
Resource: https://depmap.org/

Genes (592):
AARS2, AASDHPPT, ACAP2, ACIN1, ACTB, ACTR1A, ACTR3, ACTR3C, ADAT3, ADH5, AGAP6, AHCY, AIFM1, AIRIM, AKTIP, ALG13, AMD1, ANKRD11, ANKRD36, AP1S2, AP3S1, ARFRP1, ARHGAP29, ARHGEF9, ARID1B,
ARID2, ASH2L, ATAD1, ATF4, ATP5F1B, ATP5F1C, ATP5MGL, ATP5PB, ATP5PD, ATP5PO, AZI2, BAP1, BARD1, BCS1L, BDP1, BOD1L1, BORA, BRCA2, BTAF1, C12orf75, C14orf39, C19orf53, C9orf78, CAD, CAP1,
CARS2, CBX3, CCAR1, CCDC12, CCNF, CDAN1, CDCA5, CDIN1, CDIPT, CDK4, CELSR2, CENPT, CFAP20, CHTF8, CKS2, CMTR1, CMTR2, COA3, COA5, COG3, COG4, COG8, COQ2, COQ3, COQ4,
COQ7, COX11, COX15, COX20, COX4I1, COX5A, COX5B, COX6B1, COX6C, COX7C, COXFA4, CTAG1B, CTPS1, CTU1, CUL1, CYC1, CYCS, DARS2, DCLRE1B, DCPS, DDX1, DDX11, DDX28, DEFB103B, DHPS,
DHX33, DIS3, DLD, DLST, DMAC1, DMRTC1, DNAAF10, DNAAF5, DNAJC11, DNLZ, DNMT1, DOLK, DPAGT1, DPY30, DROSHA, DYNLT1, EARS2, EED, EEF1G, EEF2KMT, EHMT2, EIF3H, EIF4G1, EIF4G2, ELF2,
ELP2, ELP5, ELP6, EMC3, EMC7, ENO1, EXOC1, EXOC2, F11R, FAM168A, FAM86C1P, FAM91A1, FAR2, FASTKD5, FBXO11, FDXR, FECH, FEN1, FNTB, FRA10AC1, FRG2B, FTH1, FXN, GABPB1, GADD45GIP1,
GAPDH, GAR1, GATB, GET1, GET3, GET4, GFM1, GFPT1, GLRX3, GLRX5, GNB1L, GNG5, GOT2, GPX4, GTF2H2, GTF2H3, GTF2IRD2, GTF2IRD2B, GTF3C3, GTF3C4, GTF3C5, GTPBP8, GYPE, H2AB1, H2AC12,
H2AZ1, H2BC5, HCCS, HEATR3, HEPN1, HIGD2A, HNRNPA1, HSCB, HSD17B10, HSP90B1, HUS1, IBA57, IDH3A, IDI1, IER5L, IFNW1, IGLON5, IL18, IL9R, IMMT, IMPDH2, INTS10, INTS13, INTS14, INTS15,
INTS5, IPO7, IPO9, ISCA1, ISCA2, ISY1-RAB43, ISYNA1, ITGAV, KANSL1, KAT7, KCTD10, KIF14, KLF5, KLRC2, KNTC1, KRABD4, KRT8, KRT86, KRTAP19-7, KRTAP4-5, KRTAP5-3, KRTAP5-8, KRTAP9-2, KTI12, LAGE3,
LAMTOR2, LARP1, LARS2, LCE2B, LCE3D, LIAS, LIMS4, LRPPRC, LSM10, LSM14A, LYZL2, MAGED4, MAGOHB, MALL, MALSU1, MARS2, MBTPS2, MCMBP, MCMDC2, MCPH1, MCTS1, MDM2, MDM4, MECOM, MED26,
METAP1, METTL17, MICOS10, MIPEP, MIS18BP1, MLST8, MMS19, MPHOSPH6, MRE11, MRM2, MRPL11, MRPL13, MRPL14, MRPL17, MRPL19, MRPL2, MRPL21, MRPL23, MRPL24, MRPL27, MRPL28, MRPL3, MRPL32, MRPL35, MRPL37,
MRPL38, MRPL4, MRPL41, MRPL43, MRPL44, MRPL45, MRPL46, MRPL47, MRPL48, MRPL50, MRPL53, MRPL55, MRPL58, MRPL9, MRPS11, MRPS12, MRPS17, MRPS18A, MRPS18C, MRPS2, MRPS22, MRPS23, MRPS25, MRPS26, MRPS27,
MRPS28, MRPS30, MRPS33, MRPS34, MRPS35, MRPS6, MRPS9, MST1, MSTO1, MTG1, MTG2, MTIF2, MTO1, MTPAP, MTRF1L, MVD, NAA25, NAE1, NAF1, NDC1, NDE1, NDOR1, NDUFA1, NDUFA11, NDUFA13,
NDUFA3, NDUFA5, NDUFA6, NDUFA8, NDUFA9, NDUFAB1, NDUFAF1, NDUFAF3, NDUFAF5, NDUFAF7, NDUFAF8, NDUFB1, NDUFB2, NDUFB4, NDUFB5, NDUFB6, NDUFB7, NDUFB8, NDUFC1, NDUFC2, NDUFS1, NDUFS2, NDUFS3, NDUFS5, NDUFS7,
NDUFS8, NDUFV1, NDUFV2, NELFA, NELFE, NFATC2IP, NFU1, NFYB, NGRN, NHLRC2, NME6, NMT1, NOC3L, NOP9, NSMCE1, NSMCE2, NSMCE4A, NSUN4, NT5C3A, NUBPL, NUDCD3, NXT1, ODF2L, OGDH, OIP5,
OLA1, ORC2, ORC3, OSBP, OXSM, PA2G4, PAF1, PAICS, PARS2, PCNT, PDE12, PDS5A, PDSS1, PDSS2, PELO, PET117, PFDN1, PFDN4, PFDN5, PFN1, PGAP6, PGK1, PGM3, PGS1, PHF10,
PHF20, PIK3C3, PIK3CA, PIK3CB, PINX1, POLG, POLG2, POLR1E, POLR1G, POLR2M, POLRMT, POT1, PPA2, PPP1CA, PPP3R1, PRB1, PRB4, PRDX3, PRP4K, PRPF39, PRRC1, PRRC2A, PSTK, PTBP1, PTCD3,
PTK2, PTPMT1, PUM3, PYURF, QRSL1, RAB28, RAD51B, RAD51D, RAD54L2, RAD9A, RANBP1, RARS2, RASA4B, RB1CC1, RBM28, RCC1L, RFK, RMI1, RMND1, RNASEH2A, RNF4, RPIA, RPL22L1, RPN1, RPP25L,
RPS19BP1, RRAGA, RRAGC, RRAS2, RTCB, RTEL1, RTN4IP1, RTRAF, RTTN, SARS2, SASS6, SCGB1C1, SCO2, SDHA, SDHAF2, SDHB, SDHD, SEPSECS, SERBP1, SERPINB4, SHQ1, SLC25A26, SLC25A28, SLC31A1, SLC39A10,
SLIRP, SMG7, SNAP23, SNX6, SOD2, SOX17, SPANXA2, SPATA31A3, SRF, SRP72, SRPRB, SSBP1, ST13, STIL, SUMO2, SUPT4H1, SURF6, SUZ12, TAF1D, TAF2, TAF8, TAMM41, TARS2, TBCC, TBCE,
TCAF1, TCEA1, TCEAL7, TCERG1, TEDC1, TEDC2, TEFM, TELO2, TFAM, TFB2M, THOC6, TIMM22, TIMM23, TIMMDC1, TLK2, TMEM126B, TMEM242, TMEM258, TMSB15A, TOMM20, TPRKB, TRA2B, TRAIP, TRIM61, TRIP13,
TRMT6, TRMT61A, TRNAU1AP, TRUB2, TSEN2, TSEN34, TSFM, TSLIG3B, TTC4, TTF1, TUBD1, TUBE1, TUFM, TVP23C, TWNK, TXNL1, TXNRD1, TYMS, UBE2D2, UBE2S, UGT1A8, UGT2A3, ULBP2, UQCC1, UQCR10,
UQCRB, UQCRC1, UQCRQ, UROD, USP7, UTP23, UVRAG, VCF2, VCL, VCX2, VHL, VMA21, VMA22, VPS13D, VPS29, VPS35, VPS72, WAC, WARS2, WBP1, WDR55, WDR83, XCL1, XRCC2, XRCC3,
YAP1, YARS2, YY1, ZFX, ZMYND11, ZNF217, ZNF436, ZNF441, ZNF486, ZNF574, ZNF593, ZNF622, ZNF91, ZNHIT1, ZNHIT3, ZNHIT6, ZRANB2
